# propranolol

Organism: Homo sapiens
Source: DSigDB
Evidence: approved drug, ChEMBL activity

Targets (8):
- ADRB1 (adrenoceptor beta 1)
- ADRB2 (adrenoceptor beta 2)
- CYP1A2 (cytochrome P450 family 1 subfamily A member 2)
- CYP2C19 (cytochrome P450 family 2 subfamily C member 19)
- CYP2C9 (cytochrome P450 family 2 subfamily C member 9)
- CYP2D6 (cytochrome P450 family 2 subfamily D member 6 (gene/pseudogene))
- CYP3A4 (cytochrome P450 family 3 subfamily A member 4)
- EHMT2 (euchromatic histone lysine methyltransferase 2): Potency 3162.3 nM
